TERF2 (telomeric repeat binding factor 2)
Homo sapiens, ChEA3 tissue library, pancreas

Content: genes co-expressed with the factor in samples of this tissue

Co-expressed genes (300):
DOCK11, ADARB1, TXLNG, NOB1, HTR6, FEZ2, UTP4, NMT2, RP11-573D15.1, DHX33, DDX19B, RPIA, COL6A4P1, GABRD, HNRNPA1P10, AC009487.6, OSR1, DNER, TANGO6, IL27RA, GID4, CBY2, CHEK2, SNTB2, PRDM12,
OGFOD1, GEMIN5, PDHX, RP11-864G5.1, FAM86JP, ZNF217, CUBN, AC018641.7, MOK, WARS1, CCT7P2, HOXB9, DPYD, C1QL4, CBX3P2, ERI1, CSNK2A2, RP11-101E3.5, MTCYBP21, LRRC8D, DDX10, RP11-312J18.5, SPRY4, SF3B3, ERCC6,
NFU1P2, VEGFC, RAP2B, TAF4B, HTR7P1, AK4P3, SLC25A15, WDR5, SH3TC2, USP10, TMEM209, RAB27B, AC079250.1, SRGN, RFWD3, MYC, HOXB8, LIX1L, SPTLC1P1, ERCC1, RP11-294L11.1, PDE10A, ZP3, ZNF280A, AKR1E2,
RRP1B, P2RX5, TP53, USP13, NUP93, PTX3, TPTE2P6, RSPO4, LIPA, ALDH7A1, PSPC1P1, RP11-331H2.4, ICAM5, MTND5P1, DENND5B, ANKRD34B, NSMAF, SPDYE12, ISM2, UAP1, SUPV3L1, MBTPS2, RP11-329A14.1, CYB5B, UGT1A12P,
PKD1L1, NEMP2, SGK1, GART, UBQLN4P1, PDPR, RP11-339B21.8, GPAT3, SEMA3A, NRROS, ADAM11, LAS1L, BFSP1, GOLGA8H, ARMC12, GMPS, ABCA10, EREG, RANP1, DCLRE1B, CAMK1, PPIAP19, GTF2H3, XPO5, GOT2,
C1orf216, UTP14A, NBPF2P, RASGEF1C, PMS2, ABCC2, SMURF2, EEF1E1P1, SIX1, SEH1L, MCCC2, IGF2BP3, THSD1, NIP7, DUS2, NAT10, AHCTF1, RPSAP3, RACK1, PGAP1, MRPL30, RHEBL1, ODF2, GAPDHP14, KARS1,
RP11-178C3.8, OGFRL1, VPS4A, HENMT1, PYGL, RTTN, ASMTL, RP11-543B16.1, TRIP12, PSPC1P2, DRC11, TRIM55, RP11-153M3.1, STYX, USP39, TAF5, SF3A3, XPO7, STK17A, DESI2, DLX1, DNTTIP1, ULK4P2, DCAF4, CEP170P1,
GEMIN4, PSME3IP1, NUF2, RP11-123M21.2, AC008522.1, ANP32E, PSIP1, CALB2, RP11-603B24.1, PRMT3, CLDN11, RPA1, NUP155, SCML2, SERPINB9, DTD2, APOLD1, EPHA4, TMEM268, MCTS2, NOP2, HCN2, EPOP, CLEC2B, AC093616.4,
TIGD3, FTLP12, H2AP, PAK2, NUDT21, PALD1, CCDC71L, CLNS1A, ORC5, BRINP3, NPM1P24, ME2, FBXO11, FAM86GP, TXNL4B, YBX1P1, ADD2, RP11-529K1.3, RASSF8, NOC3L, RAET1K, SAAL1, LSM12, EPHX4, ERMP1,
CNN2P9, FANCB, WDR35, SSR4P1, ATIC, AKR1C6P, SLC45A1, NT5E, RP11-474G23.1, AC012512.1, RP11-251G23.2, UBE2E3, PDHA1, C5orf22, CHAMP1, MTND6P21, DLG1, NKX2-5, ALDH4A1, RGMB, GINS4, LMNTD1, RPL36A, TPRG1, EMP3,
AC098614.2, CEP170, RP11-756A22.7, RP11-761N21.2, SASS6, DDX31, WDR75, MAK16, NR2F1, CADM2, HAUS6, DLX4, UHRF2, ACOT9, ENTR1, RP11-575G13.2, EBF3, AEBP2, CCDC77, NOLC1, MSRA, MAP6D1, DUSP7, FAAHP1, PPM1G,
INTS13, CHST7, ULK2, EEF1A1P4, LOC102724560, CTNNBL1, POLR1B, MT1E, OLA1, CDCA7, S1PR5, ASAP1, FAM216A, EEF1A1P16, MASTL, DENND10P1, AC243587.1, HMGN2P5, TFAP2A, CRTAP, PAXIP1, VXN, SLC39A10, F2R, DUXAP8
